secretory IgA immunoglobulin complex
Gallus gallus, Gene Ontology annotations

A polymeric IgA immunoglobulin complex that is complexed with one chain of secretory component (SC). Polymeric IgA is present in mucosal areas, having been transported via a transcytosis mechanism in mucosal epithelial cells relying on the polymeric Ig receptor, a portion of which then remains bound to the polymeric IgA as secretory component.

Identifier: GO:0071751
Synonyms: secretory IgA antibody; sIgA antibody
Parent terms: is a polymeric IgA immunoglobulin complex
Child terms with annotated genes: secretory dimeric IgA immunoglobulin complex (1)
Aspect: cellular component
Evidence codes: IEA electronic annotation

Genes annotated directly (1):
- JCHAIN (joining chain of multimeric IgA and IgM): part of, IEA
